GO Biological Process 2018
Organism: Danio rerio
Source: FishEnrichr
Each entry lists genes annotated to a Gene Ontology biological process.

jak2b, jak2a, lepb, lepa, jak3 (tyrosine phosphorylation of STAT protein (GO:0007260))
sppl3, sppl2b, sec11a, hm13, spcs1, spcs2, spcs3 (signal peptide processing (GO:0006465))
sat1b, sat2a.2, sat2b, sat1a.1, si:dkey-19b23 (spermidine acetylation (GO:0032918))
si:ch73-195i19, LOC100333524, b3galt11, b3galt10.1, LOC100537407, b3galt2, b3galt1b, b3galt1a (oligosaccharide biosynthetic process (GO:0009312))
alg11, srd5a3, alg6, alg12, alg8, alg2 (oligosaccharide-lipid intermediate biosynthetic process (GO:0006490))
msh6, ddb2, cpdp, cry-dash, msh2 (pyrimidine dimer repair (GO:0006290))
borcs5, dync1i2b, dync1i2a, copg2, dync1i1 (transport along microtubule (GO:0010970))
nos2a, ass1, nos2b, cad, cps1, ddah2, nags, nos1 (arginine metabolic process (GO:0006525))
tubgcp3, tubgcp2, si:ch1073-365p7, tubgcp5, tubgcp4 (interphase microtubule nucleation by interphase microtubule organizing center (GO:0051415))
LOC103911606, nr4a3, nr4a2b, nr4a2a, nr4a1 (cellular response to corticotropin-releasing hormone stimulus (GO:0071376))
fbp2, gfpt2, gfpt1, fbp1a, fbp1b (fructose 6-phosphate metabolic process (GO:0006002))
med14, src, gper1, nr6a1b, nr6a1a (intracellular steroid hormone receptor signaling pathway (GO:0030518))
adcyap1a, drd3, vipb, drd4a, vip, drd4-rs, adcyap1b (regulation of potassium ion transport (GO:0043266))
pex5lb, pex5la, pex5, pex14, pex13 (protein import into peroxisome matrix, docking (GO:0016560))
rab14, dop1a, sys1, ap1ar, rab14l, klhl20, dop1b (Golgi to endosome transport (GO:0006895))
oat, nos2a, nos2b, arg2, arg1, nos1 (arginine catabolic process (GO:0006527))
hs6st2, hs2st1b, hs6st1b, hs2st1a, hs6st3a, hs6st3b, hs6st1a (heparan sulfate proteoglycan biosynthetic process, enzymatic modification (GO:0015015))
mettl16, nop2, nsun5, bud23, trmt112, emg1, mettl15 (rRNA base methylation (GO:0070475))
lcp1, clmnb, cobl, cobll1b, pls1, pls3, cobll1a (actin filament network formation (GO:0051639))
tnpo1, ipo5, ipo4, tnpo2a, kpnb1 (ribosomal protein import into nucleus (GO:0006610))
man2a2, man1b1b, man1b1a, man2a1, man1a2, gnptab, man1a1 (N-glycan processing (GO:0006491))
nedd4a, hecw2b, hecw1b, hecw2a, nedd4l (negative regulation of sodium ion transmembrane transporter activity (GO:2000650))
nup98, nup107, pcid2, nup133, nup155, rae1 (transcription-dependent tethering of RNA polymerase II gene DNA at nuclear periphery (GO:0000972))
atg12, atg4b, atg4a, atg5, atg7 (C-terminal protein lipidation (GO:0006501))
mapda, nt5c2b, nt5c2a, ada2b, ada2a, ada (adenosine metabolic process (GO:0046085))
abtb1, spop, spoplb, nedd8l, spopla, inpp5b, bag6l (regulation of proteolysis (GO:0030162))
selenos, erlec1, vcp, os9, zgc:136908 (retrograde protein transport, ER to cytosol (GO:0030970))
sppl3, sppl2b, bace2, psen1, mbtps2, psen2, hm13, rbmx (membrane protein proteolysis (GO:0033619))
ppp1r8b, ppp1r8a, arpp19a, ensab, ppp1r11, arpp19b, ensaa, mastl (negative regulation of protein dephosphorylation (GO:0035308))
mre11a, dclre1b, dclre1c, nbn, dclre1a, rad50, pot1 (telomere capping (GO:0016233))
cdc45, ccnd2a, ccnd2b, si:ch211-152f23, ccnd1, ccnd3 (positive regulation of G1/S transition of mitotic cell cycle (GO:1900087))
abt1, rps21, rrs1, kri1, rpsa (endonucleolytic cleavage in ITS1 to separate SSU-rRNA from 5.8S rRNA and LSU-rRNA from tricistronic rRNA transcript (SSU-rRNA, 5.8S rRNA, LSU-rRNA) (GO:0000447))
tnfaip3, si:dkey-37f18, zranb1b, zranb1a, otud7b (protein deubiquitination involved in ubiquitin-dependent protein catabolic process (GO:0071947))
tulp1b, tulp1a, tub, si:dkey-220f10, tulp3 (protein localization to photoreceptor outer segment (GO:1903546))
tbp, zgc:162472, polr3h, crcp, tbpl1, tbpl2 (transcription initiation from RNA polymerase III promoter (GO:0006384))
msh6, msh3, tipin, msh2, timeless (replication fork arrest (GO:0043111))
si:ch211-256m1, si:dkey-103j14, si:dkey-9i23, aspg, si:ch211-209a2, asrgl1 (asparagine catabolic process (GO:0006530))
sh3yl1, eps8a, eps8l3b, eps8l3a, eps8l1b (regulation of ruffle assembly (GO:1900027))
sec23a, sec23b, sar1ab, sar1b, preb (regulation of COPII vesicle coating (GO:0003400))
plod1a, p3h1, plod3, plod2, p3h3, p3h2 (collagen metabolic process (GO:0032963))
